Regulator: NFATC3 (nuclear factor of activated T cells 3)
Species: Homo sapiens
Database: RegNetwork

Targets (158):
ACACA, ANKMY2, ANKRD28, ARAF, ARHGAP5, ARL6IP5, ARMCX1, BAHD1, BBS10, CACNA1C, CADM2, CAPN11, CCDC22, CCN4, CDH11, CGREF1, CHD8, CHP1, CHP2, COL16A1, CPNE1, CRY1, CSF2, CSNK1A1, CSRNP2,
CTSD, CXCR5, DCAF13P3, DDR2, DDX3X, DHRS11, EGLN2, EHBP1L1, ELAVL4, ETV1, EVL, FAM181A, FAP, FBXO2, FBXW7, FGF12, FNTB, FOS, FOXB1, FRMPD2, FRMPD2B, FSIP1, GBA1, GJA5, GLRX5,
GPLD1, GSE1, GSK3B, HCRT, HOOK3, HOTAIRM1, HOXA2, HOXA5, HOXB5, HOXB6, ID2, IFNB1, IL1RAPL1, IL2, IL9, INHBA, INO80B, INO80B-WBP1, IPO11, JAML, KCNK15, LCNL1, LIFR, LIMA1, LIMS1,
LINC00310, LINC02872, LINC02911, LITATS1, LOC646903, LRRC41, MAPK11, MAPK12, MAPK13, MAPK14, MAPK9, MED24, METTL4, MIR3650, MIR601, MOSMO, MST1L, MTMR4, NDRG4, NET1, NFRKB, NR2F2, NR3C2, OR5H1, OR5H14,
PAN3, PCBP2, PCDH12, PCDH9-AS2, PCDHB14, PCDHB7, PCDHB8, PCNX3, PLEKHG3, PMCH, PPM1D, PPP1CB, PPP1R36, PPP3CA, PPP3CB, PPP3CC, PPP3R1, PPP3R2, PRMT8, PSMA8, PTGS2, PTPRB, PURPL, RGS16, RGS4,
RUNX2, SAFB, SATB1, SCARNA11, SCFD1, SETD1B, SF3B3, SKIDA1, SLC26A7, SLC75A1, SMAD5-AS1, SMIM3, SNORD94, SNW1, SYNPO2L, TAAR2, TAF11, TFF1, TLR8, TMCO1, TNF, TNFAIP1, TNIP2, TOM1, TRAPPC4,
TTF1, USO1, USP3, VIM, XRRA1, ZEB2-AS1, ZIC4, ZNF654
